Disease: sinoatrial node disease
Species: Rattus norvegicus
Database: Alliance of Genome Resources disease annotations
Description: A heart conduction disease that is characterized by dysfunction of the impulse-generating (pacemaker) tissue located in the right atrium of the heart which generates normal sinus rhythm.
Identifier: DOID:0050824
Synonyms: SA node; sinoatrial node disorder; sinuatrial node
Parent terms: is a heart conduction disease; is a muscle tissue disease
Child terms with annotated genes: sick sinus syndrome (8)
Evidence codes: IEA electronic annotation

Associated genes (2):
- Ank2 (ankyrin 2): implicated via orthology, IEA based on Ank2 (Mmu)
- Trpm7 (transient receptor potential cation channel, subfamily M, member 7): implicated via orthology, IEA based on trpm7 (Dre)

Further genes annotated to more specific terms (7):
- Myh6 (myosin heavy chain 6)
- Agt (angiotensinogen)
- Gnb2 (G protein subunit beta 2)
- Cacna1d (calcium voltage-gated channel subunit alpha1 D)
- Hcn4 (hyperpolarization activated cyclic nucleotide-gated potassium channel 4)
- Hcn1 (hyperpolarization-activated cyclic nucleotide-gated potassium channel 1)
- Scn5a (sodium voltage-gated channel alpha subunit 5)
